Pathway: γ-linolenate biosynthesis
Species: Homo sapiens
Database: Biocyc, Enrichment Map gene sets
Identifier: PWY-6000

Genes (9):
- ACSBG1 (acyl-CoA synthetase bubblegum family member 1)
- ACSBG2 (acyl-CoA synthetase bubblegum family member 2)
- ACSL1 (acyl-CoA synthetase long chain family member 1)
- ACSM3 (acyl-CoA synthetase medium chain family member 3)
- ACSM4 (acyl-CoA synthetase medium chain family member 4)
- ACSM5 (acyl-CoA synthetase medium chain family member 5)
- ACSM6 (acyl-CoA synthetase medium chain family member 6)
- FADS2 (fatty acid desaturase 2)
- SLC27A2 (solute carrier family 27 member 2)
